# ABprpappa

Organism: Caenorhabditis elegans
Source: Alliance of Genome Resources curated wild-type expression

embryonic cell

Genes expressed here (5):
- egl-18 (Putative transcription factor egl-18): (Nematoda Life Stage, in situ reporter) PMID:11532911
- elt-6 (Transcription factor elt-6): (Nematoda Life Stage, in situ reporter) PMID:11532911
- hlh-2 (Helix-loop-helix protein hlh-2): (Nematoda Life Stage, immunohistochemistry) PMID:9187144
- pes-1 (Forkhead box protein pes-1): (Nematoda Life Stage, in situ reporter) PMID:8162851
- ten-1 (EGF-like domain-containing protein;Teneurin-1;Tox-GHH domain-containing protein): (Nematoda Life Stage, in situ reporter) PMID:15936327

Identifier: WBbt:0006088
Parent terms: is a embryonic cell
